# phencyclidine abuse

Organism: Rattus norvegicus
Source: Rat Genome Database disease ontology annotations
Evidence codes: ISO sequence orthology

A substance abuse that involves the recurring use of phencyclidine (PCP) drugs despite negative consequences.

Genes annotated directly (7):
- Apol2 (apolipoprotein L2): ISO from CTD PMID:17205118
- Calm1 (calmodulin 1): ISO from CTD PMID:17205118
- Calm2 (calmodulin 2): ISO from CTD PMID:17205118
- Camk2b (calcium/calmodulin-dependent protein kinase II beta): ISO from CTD PMID:17205118
- Fdft1 (farnesyl diphosphate farnesyl transferase 1): ISO from CTD PMID:17205118
- Gcc1 (GRIP and coiled-coil domain containing 1): ISO from CTD PMID:17205118
- Scarb1 (scavenger receptor class B, member 1): ISO from CTD PMID:17205118

Identifier: DOID:5062
Synonyms: Angel Dust Abuse; PCP abuse; phencyclidine abuses; phencyclidine-related disorder; phencyclidine-related disorders; phencyclidine use disorder
Parent terms: is a substance abuse; is a substance-related disorder
